# hormone transport

Organism: Mus musculus
Source: miEAA, miRPathDB GO Biological process mature

microRNAs (5):
- mmu-miR-151-3p
- mmu-miR-206-3p
- mmu-miR-3074-1-3p
- mmu-miR-378b
- mmu-miR-463-3p
